S 1 (combination)
Homo sapiens, Harmonizome dataset CTD Gene-Chemical Interactions

Link: http://ctdbase.org/detail.go?type=chem&acc=C079198
Set type: chemical
Association: gene-chemical associations by manual literature curation
Measurement: association by literature curation

Genes (46):
- ICAM3 (intercellular adhesion molecule 3)
- PKD2 (polycystin 2, transient receptor potential cation channel)
- AKR1C3 (aldo-keto reductase family 1 member C3)
- PKP2 (plakophilin 2)
- HRAS (HRas proto-oncogene, GTPase)
- DSE (dermatan sulfate epimerase)
- HDGFL3 (HDGF like 3)
- ANXA8 (annexin A8)
- PRR13 (proline rich 13)
- SNRPF (small nuclear ribonucleoprotein polypeptide F)
- EPS8 (EGFR pathway substrate 8, signaling adaptor)
- ERCC1 (ERCC excision repair 1, endonuclease non-catalytic subunit)
- TCF7L1 (transcription factor 7 like 1)
- ETNK1 (ethanolamine kinase 1)
- PRSS2 (serine protease 2)
- CLDN3 (claudin 3)
- USH1C (USH1 protein network component harmonin)
- THBS1 (thrombospondin 1)
- CDKN1A (cyclin dependent kinase inhibitor 1A)
- RAB40B (RAB40B, member RAS oncogene family)
- CIB1 (calcium and integrin binding 1)
- MYB (MYB proto-oncogene, transcription factor)
- ASL (argininosuccinate lyase)
- AGR2 (anterior gradient 2, protein disulphide isomerase family member)
- FUCA1 (alpha-L-fucosidase 1)
- MGAT4B (alpha-1,3-mannosyl-glycoprotein 4-beta-N-acetylglucosaminyltransferase B)
- GCLC (glutamate-cysteine ligase catalytic subunit)
- PTPN13 (protein tyrosine phosphatase non-receptor type 13)
- INPP1 (inositol polyphosphate-1-phosphatase)
- CYP2A6 (cytochrome P450 family 2 subfamily A member 6)
- XPNPEP1 (X-prolyl aminopeptidase 1)
- NET1 (neuroepithelial cell transforming 1)
- PRSS3 (serine protease 3)
- LMO7 (LIM domain 7)
- CCN1 (cellular communication network factor 1)
- CASP3 (caspase 3)
- ACAA1 (acetyl-CoA acyltransferase 1)
- IL20RA (interleukin 20 receptor subunit alpha)
- TYMS (thymidylate synthetase)
- FHL1 (four and a half LIM domains 1)
- TFF1 (trefoil factor 1)
- ALDH2 (aldehyde dehydrogenase 2 family member)
- TST (thiosulfate sulfurtransferase)
- GPX2 (glutathione peroxidase 2)
- LGALS4 (galectin 4)
- TPBG (trophoblast glycoprotein)
